Gene set: kidney
Species: Homo sapiens
Database: Enrichr library Tissue Protein Expression from ProteomicsDB
Set type: proteins with high abundance in a cell line or tissue by mass spectrometry
Resource: https://www.proteomicsdb.org/

Genes (301):
A1CF, ABCC11, ACMSD, ACSM2B, ADAM20, ADCK5, ADCY7, ADCY8, AGXT2, AKR7L, AMN, AMZ1, ANKRD18A, ANKRD26, ANKRD42, ANKS4B, ARHGAP23, ARHGAP24, ARSL, ASB14, ASPG, ATP11C, ATP6V1B1, BBS9, BCR,
BLTP3A, BOK, BSND, BTBD17, C1orf53, C6orf136, CALB1, CASR, CCDC30, CCDC83, CCDC87, CCL15, CDADC1, CDC42BPG, CDH16, CDH6, CDH9, CDHR2, CDHR5, CELSR1, CENPB, CEP63, CERKL, CETN3, CHD6,
CLCNKB, CLDN19, CLRN3, CLTRN, CMTM4, CNOT6L, COL24A1, CORO6, COX7B, COX7B2, CPNE9, CPT1B, CRB3, CREB3L2, CRYBB3, CTAGE9, CTDSP1, CUBN, CWC22, CWF19L2, CYP17A1, CYP4A11, CYYR1, DAO, DCC,
DDO, DGKI, DHH, DHRS4L2, DMGDH, DNAAF1, DOCK8-AS1, DPEP1, DPPA4, DSCAML1, DTNB, EFR3B, EMC6, EZH1, FAM151A, FAM241B, FBH1, FBXO28, FGF1, FIGLA, FMO1, FMO4, FNDC1, FOXJ1, FOXRED1,
FZD5, G6PC1, GALNT10, GAPDHS, GJA4, GK2, GK5, GPRIN1, HAGHL, HAO2, HFM1, HIGD2A, HKDC1, HMGXB3, HSD17B14, ING5, IP6K1, IQCB1, KCNK10, KIF5A, KLHDC8B, KLLN, LCOR, LGALS2, LGI2,
LIME1, LPIN3, LRRC56, LYRM1, MADD, MAGI2, MAJIN, MALSU1, MAP2K7, MARS2, MBTD1, MFSD12, MIOX, MLC1, MMP3, MPEG1, MPV17L, MRPL16, MRPL3, MRPL54, MRPS24, MRPS30, MT1F, MT1G, MT1H,
MTCL2, MTG1, MYO7B, NAT8, NAT8B, NCKAP5L, NDUFAF1, NDUFB2, NLRP9, NME6, NMNAT3, NOD1, NPHS1, NSUN7, OMP, OTOF, P2RY12, PAPLN, PAQR5, PAQR8, PARD3B, PARD6B, PAX1, PCGF5, PDZK1,
PEX1, PEX11G, PIKFYVE, PLA2G12B, PLA2G4F, PLA2R1, PLEKHA6, PLEKHA7, PLEKHH1, POLR3H, POU5F1, PPFIA3, PPP1R15A, PRAG1, PRODH, PRODH2, PROSER1, PTPN13, PTPRD, PTRH1, QRSL1, R3HDML, RAB11FIP3, RABGAP1L, RBSN,
RDH12, RHEBL1, RIBC1, RIPOR2, RNF185, ROBO3, RUNDC1, RUNX2, RYR2, SASH1, SELENOI, SGK1, SGMS1, SH3TC1, SHC3, SHCBP1L, SIGIRR, SLC12A1, SLC13A2, SLC13A3, SLC16A4, SLC17A3, SLC17A5, SLC22A11, SLC22A12,
SLC22A13, SLC22A2, SLC22A6, SLC22A8, SLC23A1, SLC25A30, SLC28A1, SLC2A9, SLC36A2, SLC3A1, SLC43A2, SLC47A1, SLC4A4, SLC5A1, SLC5A10, SLC5A12, SLC5A2, SLC5A5, SLC5A9, SLC6A13, SLC6A19, SLC6A6, SLC7A8, SLC7A9, SSPOP,
SYNPO, SYTL2, TAS2R60, TASOR2, TDH, THEM4, TIMELESS, TINAG, TLCD3A, TM7SF3, TMEM121B, TMEM141, TMEM147, TMEM186, TMTC2, TRAF1, TRARG1, TREH, TRIM34, TRIM71, TRMU, TSBP1, TSPAN33, TTC21B, UCMA,
UGT1A7, UGT1A9, UGT2A1, UGT2A3, UGT3A1, UNC5CL, UPB1, VPS54, WDR17, WDR88, WRAP73, ZBTB20, ZNF195, ZNF219, ZNF248, ZNF318, ZNF416, ZNF469, ZNF546, ZNF587B, ZNF665, ZNF671, ZNF703, ZNF816, ZNF99,
ZSCAN5A
